# histone H3K9me2 methyltransferase activity

Organism: Schizosaccharomyces pombe
Source: Gene Ontology annotations
Aspect: molecular function
Evidence codes: EXP inferred from experiment; IEA electronic annotation

Catalysis of the reaction: N6,N6-dimethyl-L-lysyl9-[histone H3] + S-adenosyl-L-methionine = H+ + N6,N6,N6-trimethyl-L-lysyl9-[histone H3] + S-adenosyl-L-homocysteine. This reaction is the addition of a single methyl group to the dimethylated lysine residue at position 9 of histone H3, producing histone H3K9me3.

Genes annotated directly (1):
- clr4 (histone lysine H3-K9 methyltransferase (Suv39) Clr4): enables, EXP PMID:30051891; IEA

Identifier: GO:0140947
Synonyms: histone dimethyl-lysine(H3K9) N-methyltransferase activity (H3-K9 specific); histone H3K9me2 methylase activity
Parent terms: is a histone H3K9 methyltransferase activity
